GO term: beta-glucuronidase activity
Species: Drosophila melanogaster
Database: Gene Ontology annotations
Description: Catalysis of the reaction: a beta-D-glucuronoside + H2O = an alcohol + D-glucuronate.
Identifier: GO:0004566
Parent terms: is a glucuronidase activity
Aspect: molecular function
Evidence codes: IBA biological aspect of ancestor; IDA direct assay; IEA electronic annotation

Genes annotated directly (2):
- betaGlu (beta glucuronidase): enables, IDA PMID:30459155; IDA PMID:6408073; IEA; IBA
- CG15117 (uncharacterized protein): enables, IDA PMID:30459155; IEA; IBA
